Organism: Homo sapiens
Source: Probes & Drugs

Targets (4):
- LMNA (lamin A/C): biochemical pActivity 4.9
- MAPT (microtubule associated protein tau): biochemical pActivity 5.0
- PTPN11 (protein tyrosine phosphatase non-receptor type 11): biochemical pActivity 4.85
- RORC (RAR related orphan receptor C): biochemical pActivity 4.95

Compound: WAY-351475
